microRNA family: miR-30-5p
Species: Homo sapiens
Database: TargetScan Human 7.2
Method: predicted from conserved seed matches in 3' UTRs; 8mer sites are usually the strongest, then 7mer-m8 and 7mer-A1

Predicted targets whose best site is 7mer-a1 (274):
LONRF3, MTF1, CACNA1D, SATB1, BCL6, USP15, TRIM23, UNC5D, TRIM33, NOVA1, PPP6C, IRF2BP2, HTRA3, KIF3A, HMGB3, EOGT, PAX9, STX16, TMEM245, CLCF1, NCOA3, PAX3, GABRA5, SNAPC3, TMEM252,
PGGT1B, SLC22A23, FNDC3B, RFFL, TSPAN2, ZBTB10, STIMATE, PLS1, JUNB, HOXA10-HOXA9, SH3KBP1, DMD, CAND1, RANBP9, DDX46, BBX, PRRX1, CHFR, YBX1, PSD3, SMAD1, ZNF264, IRX4, OVOL2, FOXN2,
YY1, VIP, PEX26, WASL, YWHAG, HOXA9, PDCD10, FANCF, SCAF4, POLR3G, RASEF, PIEZO2, RNF34, LONRF1, ONECUT3, TEAD1, G6PC3, MAP3K1, MBD6, PDGFRB, ZSWIM6, SURF4, FOXA1, ADAMTS5, NID1,
HOXB8, COTL1, GPR63, ERC2, FAM216A, SEL1L3, DENND5B, RIMS1, TRIM9, CERT1, SOCS6, SLC38A1, ENSG00000267618, UBE2O, NALF1, UBE2R2, NRBF2, PACRGL, AGO4, OSBPL8, ALPK3, VWDE, ONECUT2, LARP1, GREB1L,
SNX29, EEF2K, NR3C2, PTBP3, E2F7, PDE5A, B3GAT1, GNA13, C8orf44-SGK3, HIPK1, WNT7B, CSNK2A1, NCALD, MBNL1, MIDEAS, MAB21L1, PTPN21, PUM2, CPOX, NFYA, NUAK1, GATA6, SSH1, ABCB7, DLGAP2,
GRK5, SLC71A1, MARCKS, NOTCH1, PCGF3, MAU2, TMEM106B, CD226, WASHC4, SRSF10, TPM4, RASAL2, PRRG1, ADAM10, FAF2, TEX2, BEND4, ANKRD52, ADAM11, AC012215.1, TSC22D2, GID4, HYCC1, BCL2, UST,
ITGA2, PRDM1, WDFY3, EYA2, SNX16, KLF13, PLCG1, GOT2, UNKL, AP3M1, AP4E1, IER5, PELI1, GLUD1, KLF11, ADAMTS14, IGF1R, ARAP2, LATS2, ACTN1, TBPL1, EFR3A, GNAQ, SLC6A15, BACH1,
ZFP36L1, MARK3, ELFN2, MAP3K2, SGK3, AIDA, CTH, CABLES2, ACSBG1, SEC14L2, CNTN4, SKIL, AZIN1, PPP3CA, FOXO3, TIMM22, KLF8, PDP2, MTTP, GLUD2, CTPS1, SEC61A2, GAS2, SLC39A11, ROCK2,
SIAH2, ENAH, NAV3, STYX, PRDM5, ATP8B2, NEGR1, CEP44, MFSD11, LPAR3, PPP3CB, BDNF, NREP, P4HA1, PHF13, ELMO1, FOXP4, GUF1, SSBP3, ATP8B1, RASGEF1A, CHD5, ATL2, MSANTD4, SETD9,
TIMP2, SNX27, ZNF652, CEP85L, IDH1, NRG2, KMT2D, ABL2, ARL4C, GDNF, CHD9, NR3C1, TMEM41A, PI4K2B, PROM1, BAZ1A, HCN1, CLCN3, ZIC2, MOV10, ARHGEF3, ITGA9, PBRM1, SLC35F4, DCP2,
ZEB2, B4GALT5, NCS1, GPT2, C4orf54, FYN, VIM, FAM13C, SIDT2, ZNF711, FRMD4A, ELAVL2, G3BP2, N4BP2, FXR1, CORO2A, AL035425.2, SSBP2, DTNA, TTC39A, IRS2, THBS2, CDH13, TUBGCP3

Predicted targets whose best site is 7mer-m8 (400):
NRP1, SPTLC2, TNFRSF8, MAP3K5, TMEM168, SLC5A11, NEDD4L, ZBTB34, ASCC1, SLF2, RBM15B, XPO1, PTPA, FRMPD4, MIA3, WDR47, INHBA, KPNA3, FYCO1, SDC2, RALGPS1, TBC1D15, NKAIN2, ZNF200, BTBD10,
PTCHD1, NFIA, EPDR1, PPP1R14C, TPRG1, DRAXIN, PDS5B, PEAK1, PLA2G12A, RFX2, USP2, NLK, AP3S1, RARB, CCDC148, PSMD7, PDCL, MFAP3L, FRZB, SORCS3, RAB4A, EBF3, TADA2B, HLF, ADAMTS3,
RAP2B, SLC5A3, IFT70A, UGT8, KREMEN1, COPS7B, CRACDL, ADRB1, KIF3C, TSPAN33, SH3GLB1, PDAP1, FAM81A, VAV2, GPR161, WDR37, GRB10, USP45, MEIS2, RALGDS, ARL6IP6, CFL2, STX7, UBE2G1, MCTS1,
CRLF3, RLIM, TFCP2L1, OTUD4, ZCCHC24, PCGF5, USP49, NLGN1, SGMS2, ZSWIM5, PITPNB, PNN, TASOR2, SPATS2L, PCDH19, SERPINE1, HNRNPA1, ZBTB39, PCLAF, EEA1, PPARGC1A, BEND3, NEFM, NPTXR, SUCLG2,
RCBTB1, SEPHS1, NRIP1, CREB1, C10orf105, ABI3BP, NT5DC3, MAF, SOBP, SON, PLCXD3, DAB1, HLX, KCNJ3, WBP1L, POU4F2, TENT4B, STAU1, MTF2, ABRAXAS2, MARCHF3, ZRANB3, REEP3, TENT5C, RAB11A,
PAQR5, CNKSR2, TTC28, MOSMO, PIAS1, TET1, OSTM1, SLC30A5, PABPC1L2A, TMEM135, KDM5B, FUBP3, CPEB2, PABPC1L2B, BMP7, DLK1, KCNA4, RCAN1, RWDD4, MBNL2, LHX5, RAPH1, USP14, TRERF1, UBE2D2,
QTMAN, ADAMTS9, GRM5, CELF2, CLEC14A, SLC35F3, PRKAR1A, LRMDA, CCDC6, RPRD2, PPIL4, RNF44, PANK3, SNX30, FRK, ESPN, FBXL14, TRAF3IP2, ZFHX3, TRAM2, JAM2, KLF14, SV2C, UBE2D3, ZCCHC4,
PLEKHO2, ZBED4, CCDC178, CD302, EVI5L, NEUROD6, CADM1, PARP8, FTO, NSD1, EDNRB, USP44, BEND7, FRS2, ZNF770, PRUNE2, RPRD1A, SPHKAP, USP22, CEP170B, FIGN, ARF4, RGL1, FRMD6, PIGV,
SUPT3H, PTPN13, TMEM229A, RUMY4, TMTC3, BCL9, FSTL4, PGM2L1, PSMD9, GDA, TMED2, MARCHF8, STK4, TRAF3, DACH2, ELAVL3, KCTD3, SMIM14, PRKAA2, CHKA, SBK1, POLE3, NR2F2, URM1, PHIP,
ARL15, SMARCA5, LSM14B, CPEB3, ZCCHC14, AGO3, PITPNM3, ADAM12, TCIM, SLC35D3, RASL12, RABGAP1L, NRBP1, EVI5, CAMK2N2, TRAPPC14, COMT, LRRC58, SPCS3, HSPA5, HECW1, DHX40, ARFGEF3, HIVEP1, ENOX2,
NIPAL1, SLC6A6, DIP2B, RNF217, CALB2, ZCCHC2, ADRA2B, KCTD20, GMEB1, CELF5, CLDN19, CA10, HNRNPC, PON2, SIX4, LY75-CD302, ESRRG, HERC2, FAM168B, AP1B1, DNAH17, CRACD, MTA1, BZW1, GOLGA4,
YES1, LDLR, ADAM22, MMP19, KRAS, DAG1, KPNA6, ZDHHC21, MAL, NHS, CNOT6, POGLUT1, GADD45GIP1, FAM199X, PRR14L, TET3, ZBTB20, CRMP1, SIX1, FGF20, VAPA, TRIM71, SETD1B, AHNAK, BMPR2,
ZFYVE26, CCPG1, FOXG1, JAK1, IRS1, ARID3A, CALD1, NECTIN3, RANBP10, WNK3, RNF115, TUSC3, IER2, EBF2, TIA1, CCNY, GRHL2, RAP2C, TMEM154, MIS18BP1, SNX2, FGD6, JARID2, HIPK2, FRMPD1,
RSF1, E2F3, GCH1, RUMY2, RNF7, ING5, YWHAZ, TACC1, VCF1, ZNF521, KLHL24, NFIB, MAGI2, RAB10, GBP2, SMAD2, RASSF4, DGKE, CBX2, STXBP1, SIRT1, EPB41L5, PPIP5K2, INSIG2, CTDSPL2,
ELAVL4, NUCKS1, GCLC, PSEN2, BTBD7, MATR3, SRI, GRHL1, PPP2R5E, BCLAF1, AKIRIN1, BSN, GPCPD1, PHETA2, ZFP36L2, MED12L, PIGX, RNF169, SEC62, GTF2H1, KCTD8, AMOT, BCL11B, JAKMIP3, SLC25A34,
SETD3, ARIH1, SATB2, IKZF2, NAP1L1, PAXBP1, PSME3, HPS4, UBE2F, IFFO2, HDIP1, PER2, DOC2A, SFMBT1, SUSD6, FKBP3, BIRC6, CNTN2, SERPINF2, RASGRF2, DLG5, PHF6, TNPO1, CBX3, DRP2

Predicted targets whose best site is 8mer (901):
TNRC6B, CYB561, TDG, KCNJ12, DENND2C, OVOL1, LPGAT1, CERS6, PROSER1, ADAM19, ARID1A, HNRNPA3, RNF157, ARK2C, PPFIA2, KCTD5, PTPN4, PARP16, WDR44, MIMS2, ARHGEF6, HSPA2, ASXL3, STT3B, UBE2K,
SOX4, LEPR, MTDH, ADRA1D, PAWR, SETD5, PPP1R12A, DGKD, CDC37L1, DNAJC25-GNG10, MXRA5, SMAP1, SOCS1, IRF4, FBXO45, MARCHF6, MKRN3, AMOTL2, RUNX1, ZDHHC20, ZNF644, TMEFF1, AL935212.1, EPC2, EIF5A2,
COL9A3, ANKS4B, ZDHHC17, SLC25A36, DENND11, GRIN2A, DDAH1, SLC16A14, LHX8, GABRB1, STOML1, RAB3D, SLC6A9, SAP30, MMD, KHNYN, YAF2, PICALM, POLR3E, USP47, ANKHD1, TVP23B, RTKN2, PGM1, ARID5B,
SDAD1, ATRNL1, DACT1, GALNT7, CCDC160, IP6K3, FAM13A, SOX9, PPP3R1, AKAP10, INPP4A, CEP350, ITGA8, PLEKHM3, ACTC1, GOLGA1, CHMP2B, CELF3, FAM217B, GMEB2, HNRNPUL2, NFATC2, DGKZ, PAG1, PITX1,
NADK, CTTNBP2NL, DNAJC15, PIN4, DCUN1D3, TTBK1, GARRE1, SNAI1, HYCC2, CAPN5, DEXI, ELMOD2, RP13-996F3.5, ARID4A, RAB27B, BNC2, LGI1, SNX8, DESI2, CCDC43, DRD1, OMG, DCAF5, PGM3, MID2,
MYO5A, ADAM9, VPS13C, SEMA6D, PLPP6, ME1, B3GALT5, AC104472.1, LRRC17, SCYL3, RPS6KA5, SGCB, DLL4, MTCL3, TRIO, FUCA1, NAPG, CBFB, SEMA6B, VKORC1L1, GSKIP, YTHDC1, DHX36, ESCO1, GOLGA6D,
TOX, ANKRD17, RAD23B, ZBTB40, MFSD6, SLC12A6, VCAN, XPR1, KIF16B, ZMYND8, TRPM3, PAK4, HACE1, SLC4A7, TSPYL4, GPR108, KCNJ6, STK35, RIMBP2, UBXN2A, CHST2, MIER3, TEPSIN, MIER2, PITPNC1,
PIK3R2, PEX5L, GALNT1, ZDHHC14, RTN4R, RAB4B, GJA1, CADPS, CCNT2, EPC1, RFTN2, PKHD1, TMEM86A, RP13-996F3.4, GALR1, HDAC5, JAKMIP2, SNX33, PIGA, LIN28A, EPB41, DNAJC13, HOOK3, SH2B3, GIGYF1,
AVL9, AMOTL1, RUBCNL, RASD1, ZNF382, GFPT2, MIGA2, CSNK1G1, TTLL7, ATAD2B, NEURL1B, UBE3C, SCN9A, NEDD4, TMCC1, SMARCD2, SNX18, KCTD7, ATAD5, ARL4A, RCOR1, CLOCK, OXTR, GOLGA6A, SEPTIN3,
STX17, JADE3, RAD9B, PTP4A1, MECP2, BCOR, SPEN, SSX2IP, TRIM13, AGO1, NUFIP2, OXR1, RAB15, FLVCR1, ERG, DNAJC25, USP37, CLCC1, NR5A2, CHD1, FAM124A, HOXD11, CHL1, HNRNPA2B1, TMEM121,
SNX6, LIFR, CARNMT1, TBC1D2B, LRCH2, TLL2, ENSG00000197991, RBM12, SETD7, CHRM3, GNAI2, RALGPS2, NHSL3, NR4A2, DLGAP1, GPR150, SEC22C, PDE3A, INTS2, GNG10, PFN2, KLF9, DAGLA, MNT, ZBTB7A,
ARL10, NECAP1, HDAC9, AFF4, LIN28B, SOS1, STXBP5, KSR1, HEPHL1, HSPA4L, MBNL3, CACHD1, BLTP3A, POP1, FBXL20, BAHD1, RNF220, JAG2, MAP3K7, MCF2L, SLC22A5, ERLIN1, TLCD4, MICOS10, SCN3A,
WDR7, ZNF704, PCDH10, NACC2, DDI2, PIK3CD, ERMAP, GLCCI1, SLC36A1, KIAA0087, GAN, THAP12, SLC35A3, IL1RAPL2, SHOC2, FOXB1, ANO4, USP48, SRGAP3, POLR1D, PALM2, PLXNC1, PAAF1, ERRFI1, ZNF827,
ST8SIA1, RAVER2, FST, YPEL5, PHTF2, CNGB3, BNIP3L, TRPM7, ARMH3, MAP3K21, TNKS, DGKI, CEP170, CECR2, ITGA4, CYLD, PYGO1, SLC41A2, CTHRC1, CDC7, ACTR1A, AFF3, ZNF22-AS1, NRK, SACS,
NAGPA, DRC9, ACTR3C, ATOSA, TAF4B, MEF2D, VPS33A, P4HA2, NAA25, KCTD16, WWP1, FBXL17, LIN7C, C3orf18, ZFAND5, P2RY2, TMOD2, UNC5C, KLF10, PRRT2, CHD7, PDSS1, SFXN1, HOXA2, GCNT2,
MINPP1, CCNJL, CYSLTR1, NDEL1, TBC1D10B, STRIP1, PLXNA2, RNMT, KATNBL1, ABL1, MARK1, ITGB3, SUV39H2, DOCK7, JPH4, METAP2, SBF1, RFX3, ZBTB11, GRAMD2A, MAGI3, FZD2, VSTM4, EPN2, JOSD1,
KMT2A, PLXNA1, DIPK2A, TRO, CUL2, BRWD1, H6PD, SEC24A, GAREM1, SOX13, MAN1A2, RUNDC3B, SYNGR3, PGP, LRFN2, SEC22A, ADRA2A, COL13A1, SAP30BP, ZFC3H1, GPR180, SEMA3A, ZNRF1, GLI2, UBN2,
SLC7A6, SLC7A10, TMEM121B, GXYLT1, CCSER1, ZBTB6, PCDH17, PLPPR4, FBXO34, S100PBP, TNIK, RFX7, EML4, ITGA6, IDE, ZNF831, TNRC6A, NKX2-2, ROR1, RAPGEF2, ITSN1, MFHAS1, RAB23, PPARGC1B, CCDC120,
MDM4, TMEM170B, SNTB2, FAM91A1, DCX, CCDC97, ZBTB18, WDR1, CAMK4, MYSM1, BNC1, MAP2K6, AL049775.3, CILK1, SKP2, NEUROD1, LIMCH1, STOX2, GDF2, ATP2A2, RASA1, PGCKA1, PRLR, NFAT5, CPSF6,
AGO2, STC1, IGF2R, TAB3, LYSMD3, PHACTR2, PITPNM2, SLC38A2, WDR82, DCP1A, CARS1, FHIP2A, KLHL20, CHST1, PPM1E, MMP16, CBX8, SLC6A3, STX2, ATF1, KIAA1549, ELOVL6, PHETA1, STAG2, RNF122,
CARF, MINAR1, AQR, BRAP, OTULIN, EDC3, BEAN1, NTNG1, ELK3, GOLGA6L10, IGSF3, LPP, FAM131B, MAPK8, EPG5, NRG3, RAB8A, ATXN1, SCN2A, CLRN1, ATP2B1, ZSCAN29, FAM110B, ELL2, SH3RF1,
PKNOX2, ZNF507, NCAM1, IPMK, NUDT5, FBXO28, TMEM87A, ELOVL5, TNXB, CACNA1C, TMEM220, AMER1, DDIT4, TENT5A, FZD3, BECN1, TAOK1, GMNC, C9orf72, ATG5, ACVR1, B3GNT5, CFDP1, SLC35F1, CCDC117,
GOLGA6C, MAN1B1, SLC30A4, STAC, RTCB, CRKL, CCDC71L, MBTPS2, SCN1A, TNPO3, DORIP1, FNDC3A, GPR75-ASB3, KLHL28, TP53INP1, PPP1R2, OTUD6B, IFNAR2, CYRIA, MLXIP, CAT, SP4, NAV1, SNX1, FOSL2,
GNPDA1, GATM, ABCD2, PTPDC1, TNRC6C, NR6A1, CAPZA1, ARID4B, YOD1, RAPGEF4, TNIP1, SEPTIN7, ORC2, UCP3, JDP2, CEP41, RAB22A, NAALADL2, VASH1, RFX6, PLAGL2, DPYSL2, SEC23A, PPID, MAT2A,
MSANTD3-TMEFF1, FLJ20373, CEP76, RAP1B, DSTYK, WDPCP, CDC42BPA, UBN1, SAMD8, ZNF197, SLC35A5, GRM3, FUBP1, RHEBL1, CD2AP, SLC35B4, TRIP12, MAML1, ABCC9, CSNK1A1, DCBLD1, KCNN3, CHIC1, TCF7, NF1,
SIK3, LYN, EPHB2, GALNT3, MBOAT1, TCF21, LCOR, SCN8A, FAM43A, UBE2J1, BRD1, NUS1, MRTFB, NT5E, HCFC2, EXTL2, FAP, ASCC3, YTHDF3, FBXO32, ELL, LCLAT1, SLC7A11, TASP1, CAMK2D,
RIOK3, CDH20, FAM133A, MAP3K19, VOPP1, WDR70, FOXD1, MAP4K4, ALG9, VPS26B, PPTC7, HOXA11, FNIP2, MSI2, HOXA1, UBE2I, HIC2, WDR26, TWF1, SDK2, RPS6KA2, PXK, SPAST, DBF4, AVEN,
CEACAM1, CALCR, DGKH, TECPR1, TENM1, GLCE, PPP1R18, CPEB4, VAT1, SOX12, EPB41L4B, NOL4L, MARCHF4, PIRT, APBA1, ILDR2, GALNT2, KMT2C, UBAC1, TRIM27, MAST3, DCTN4, SLC30A10, TTPA, TBL1X,
COL25A1, ALKBH1, EVX2, LRRC8C, SNAPIN, REEP1, GPRIN3, ADO, GPR157, BAZ2B, RAI14, LARP4, TBL1XR1, SEC23IP, RARG, QKI, CYYR1, GLDC, ABHD6, DPY19L3, TFDP1, EFNA4-EFNA3, GOLGA8B, RAB38, DIP2C,
BDP1, KLF12, ARHGAP26, TXNDC5, CDCA7, HERC3, TMEM181, SPINDOC, G3BP1, MEX3B, RECK, SAMD4A, MYBL2, BRWD3, RUNX2, PPIL3, KDM3A, SIM1, KCNJ15, SACK1F, SCAMP1, CAMK2N1, ZNF608, CCNK, CPNE8,
AP5M1, STX6, ST8SIA4, CMTM4, NRXN3, SLC9A8, CYP24A1, NHLH2, ADGRA3, UBE2V2, LOX, RASGEF1B, SLC29A3, PTPRK, LHX1, DIO2, ZNF148, NFATC3, TPRG1L, LARGE1, RASA2, ATP2B2, BRD10, GNAO1, IL2RA,
GATA5, RHOB, GZF1, STK38L, GOLGA6L4, SLC30A2, EDEM3, ZNF746, GRIA2, PIP4K2A, MZT1, DCUN1D1, HELZ, DPY19L1, CLN8, TRDN, CSAD, RAB7A, NSG1, LHFPL2, SSR3, CAMKK2, CADM2, MAP3K12, SRSF7,
LHX9, MAFG, SAMTOR, PAFAH1B2, ZNF280B, NFYB, LMBR1L, DNMT3A, LRP6, TRPS1, VAV3, CCNE2, CDK12, SYPL1, LRRC40, RAB32, WIPF3, RGS17, NSUN3, CALU, HHIPL1, TENM3, PTGFRN, R3HDM1, RASGRP3,
ATP8A1, KXD1, EDNRA, LMBR1, PDE4D, ADGRL3, FUT4, YPEL2, TSC1, GPR26, PRPF40A, MEX3D, ADGRA2, STK39, C21orf91, CBLB, RRAD, KIF21B, SH3PXD2A, WIPF1, EED, SALL4, BCL2L11, TENT2, GIGYF2,
KIAA0408, PRCD, STIM2, PIP4K2B, AP2A1, ANKRA2, SLC9A4, SNX10, TIMP3, ZPBP2, CELF1, AFAP1L2, EML1, RORA, CSGALNACT1, CELSR3, MIB1, SEPTIN8, PDE7A, LYST, DLGAP4, A1CF, DLD, SHROOM1, SENP5,
SLC38A7, ATRN, INO80D, LRRC8D, REV1, PPP1R9A, PAPOLB, VAT1L, TRMT5, STK17B, ZBTB41, NECAB1, DOLPP1, TOGARAM1, GOLGA6B, ITPK1, EAF1, PRICKLE1, TULP4, RBFOX1, MICAL1, IFNLR1, SOCS3, LMLN, ACAP2,
B4GALT6
